Organism: Homo sapiens
Source: miEAA, miRPathDB KEGG mature

microRNAs (38):
- hsa-miR-1238-5p
- hsa-miR-1261
- hsa-miR-1276
- hsa-miR-1293
- hsa-miR-146a-3p
- hsa-miR-18b-3p
- hsa-miR-299-5p
- hsa-miR-34a-5p
- hsa-miR-363-5p
- hsa-miR-3940-5p
- hsa-miR-4483
- hsa-miR-4507
- hsa-miR-450b-3p
- hsa-miR-4512
- hsa-miR-4758-5p
- hsa-miR-4766-5p
- hsa-miR-5004-3p
- hsa-miR-520g-5p
- hsa-miR-5693
- hsa-miR-6075
- hsa-miR-615-3p
- hsa-miR-629-5p
- hsa-miR-652-3p
- hsa-miR-659-3p
- hsa-miR-6728-5p
- hsa-miR-6745
- hsa-miR-6748-5p
- hsa-miR-6756-5p
- hsa-miR-6759-5p
- hsa-miR-6766-5p
- hsa-miR-6793-5p
- hsa-miR-6802-5p
- hsa-miR-6816-3p
- hsa-miR-6822-3p
- hsa-miR-6839-3p
- hsa-miR-760
- hsa-miR-8057
- hsa-miR-98-5p

microRNA set: Systemic lupus erythematosus
